Organism: Arabidopsis thaliana
Source: Gene Ontology annotations
Aspect: biological process
Evidence codes: IBA biological aspect of ancestor; IDA direct assay; IEA electronic annotation; IMP mutant phenotype

Genes annotated directly (13):
- DYW1 (Pentatricopeptide repeat (PPR) superfamily protein): involved in, IDA PMID:37400527
- CP31B (chloroplast RNA-binding protein 31B): acts upstream of or within, IMP PMID:19297624 | involved in, IEA
- LPA66 (Pentatricopeptide repeat (PPR) superfamily protein): acts upstream of or within, IMP PMID:19448041 | involved in, IEA; IBA
- AT1G18485 (Pentatricopeptide repeat (PPR) superfamily protein): involved in, IBA
- AT3G22690 (LOW protein: PPR containing-like protein): acts upstream of or within, IMP PMID:19054358 | involved in, IEA; IBA
- RIP1 (cobalt ion binding protein): acts upstream of or within, IMP PMID:22566615
- PDE247 (Tetratricopeptide repeat (TPR)-like superfamily protein): acts upstream of or within, IMP PMID:18657233 | involved in, IEA; IBA
- MEF14 (Phosphoglycerate mutase family protein): acts upstream of or within, IMP PMID:21281638
- MEF7 (Tetratricopeptide repeat (TPR)-like superfamily protein): acts upstream of or within, IMP PMID:22258224 | involved in, IEA; IBA
- REME1 (Pentatricopeptide repeat (PPR) superfamily protein): acts upstream of or within, IMP PMID:20974892 | involved in, IEA
- RBP31 (31-kDa RNA binding protein): acts upstream of or within, IMP PMID:19297624 | involved in, IEA
- ECB2 (Tetratricopeptide repeat (TPR)-like superfamily protein): acts upstream of or within, IMP PMID:19500301; IMP PMID:20143129 | involved in, IEA; IBA
- RARE1 (Pentatricopeptide repeat (PPR) superfamily protein): acts upstream of or within, IMP PMID:19395655 | involved in, IDA PMID:37263527; IEA; IBA

Genes annotated directly: involved in, IEA; IBA (138):
AT1G31430, AT4G02750, AT4G35130, AT4G39530, AT2G22070, AT2G02750, AT1G71490, AT3G21470, AT5G43790, AT4G33170, AT3G09040, AT1G56690, AT1G26900, AT3G47840, AT4G19220, AT3G15130, AT4G38010, AT4G13650, AT1G31790, EMB2744, AT4G37170, AT3G28660, AT1G71460, LOI1, AT5G27110,
AT3G05340, AT3G58590, AT2G33760, AT4G19191, AT2G33680, AT2G34370, AT3G56550, AT5G04780, AT2G04860, AT3G51320, AT3G62890, OTP81, AT4G01030, AT5G39350, AT3G11460, AT5G44230, MEF29, AT1G19720, AT1G68930, AT1G14470, AT3G25970, AT3G13880, AT5G06540, AT3G02010, AT2G41080,
AT3G08820, CRR2, OTP82, AT2G36980, SLO1, AT5G08510, AT1G43980, AT5G47460, AT5G52850, AT4G04370, AT4G39952, AT1G16480, AT2G03380, AT3G26540, AT5G50990, OTP84, AT4G15720, AT2G01510, AT3G28640, EMB2758, AT1G03540, SLO2, AT3G01580, CRR21, AT1G04840,
AT1G06143, AT4G16835, AT5G37570, AT3G26782, AT4G21300, AT1G09190, AT5G08305, AT2G17210, AT2G27610, AT3G26630, AT4G32430, AT2G35030, AT3G22150, AT3G24000, AHG11, MEF9, AT1G09410, AT4G31070, AT4G20770, AT1G31920, AT1G77010, AT3G47530, MEF8, AT4G18520, OTP86,
AT2G15690, AT4G14170, AT5G66500, AT3G49142, AT2G46050, AT5G40405, AT3G04750, AT5G56310, AT1G25360, AT3G53360, MEF8S, AT1G28690, OTP87, AT5G15300, AT2G42920, AT1G77170, AT1G22830, AT1G29710, AT5G13230, AT3G14730, OTP85, AT3G13770, AT4G22760, AT3G25060, AT3G03580,
AT4G14820, AT1G50270, AT5G15340, PGN, AT2G40720, SLG1, AT2G37320, AT5G16860, AT1G03510, AT3G16610, AT2G34400, AT3G23330, AT3G15930

Genes annotated directly: involved in, IEA (75):
AT1G09220, AT1G10330, AT1G13410, AT1G17630, AT1G20230, AT1G20410, AT1G23450, AT1G32415, AT1G33350, AT1G34150, AT1G34160, AT1G53600, AT1G56345, AT1G64310, AT1G69350, AT1G71420, AT1G74400, AT1G74630, AT1G76050, AT1G76120, AT1G77150, AT1G78910, AT2G21090, AT2G30320, AT2G36730,
AT2G37310, AT2G39620, AT3G02330, AT3G04820, AT3G06950, AT3G14330, AT3G18840, AT3G19440, AT3G20730, AT3G29230, AT3G43340, AT3G49710, AT3G49740, AT3G50420, AT3G52260, AT3G61170, AT4G08210, AT4G14050, AT4G16470, AT4G18840, AT4G21065, AT4G21770, AT4G37380, AT5G14460, AT5G35400,
AT5G40410, AT5G42450, AT5G46460, AT5G51140, AT5G59600, AT5G61800, AT5G65570, AT5G66520, CRR22, CRR28, CRR4, DOT4, EMB175, EMB2261, EMB3141, MEF1, MEF18, MEF19, MEF20, MEF21, MEF22, MEF3, NAP57, OTP80, SVR1

Shown not to apply (1):
- OTP70 (Tetratricopeptide repeat (TPR)-like superfamily protein): involved in, IMP PMID:21288264

Further genes annotated to more specific terms (169):
ABO1, AT1G01760, AT1G02150, AT1G02370, AT1G03687, AT1G06560, AT1G06710, AT1G07590, AT1G09290, AT1G10490, AT1G11780, AT1G15480, AT1G28000, AT1G28020, AT1G30545, AT1G30550, AT1G32580, AT1G36310, AT1G45231, AT1G50510, AT1G53260, AT1G54310, AT1G55790, AT1G55800, AT1G55803,
AT1G60230, AT1G60770, AT1G72090, AT1G72530, AT1G73530, AT1G74350, AT1G75200, AT1G76170, AT1G78010, AT2G11045, AT2G13440, AT2G18410, AT2G19870, AT2G20710, AT2G22400, AT2G31580, AT2G32320, AT2G39670, AT2G40570, AT2G41750, AT2G45695, AT2G45730, AT3G02320, AT3G03920, AT3G11350,
AT3G11380, AT3G14140, AT3G14160, AT3G15590, AT3G19630, AT3G20650, AT3G20930, AT3G28460, AT3G49640, AT3G52210, AT3G55160, AT3G56120, AT3G56330, AT3G57000, AT3G57940, AT3G61113, AT3G63510, AT4G01880, AT4G01990, AT4G02820, AT4G04670, AT4G11690, AT4G17610, AT4G21705, AT4G22720,
AT4G25730, AT4G26485, AT4G26600, AT4G27340, AT4G35910, AT4G36390, AT4G38890, AT4G40000, AT5G01160, AT5G01230, AT5G01780, AT5G08180, AT5G09450, AT5G10070, AT5G10620, AT5G10910, AT5G12410, AT5G13830, AT5G14600, AT5G15390, AT5G15810, AT5G17660, AT5G18180, AT5G24840, AT5G25030,
AT5G26180, AT5G27460, AT5G47970, AT5G50110, AT5G51130, AT5G52490, AT5G54580, AT5G54880, AT5G56060, AT5G56075, AT5G60590, AT5G66180, AT5G67220, CNX5, DIM1A, DIM1B, DRL1, ELO1, ELO3, ELP2, ELP6, EMB1691, EMB2016, emb2191, EMB25,
EMB2820, EMB3103, FIB1, FIB2, FIP37, GCP1, GR-RBP3, GR-RBP5, GRP4, HEMC, IPT1, IPT2, IPT3, IPT4, IPT5, IPT6, IPT7, IPT8, IPT9, MORF1, MORF2, MORF3, MORF4, MORF6, MORF9,
MST1, MTA, NAF1, NOP10, OLI2, pde194, PFC1, PPR596, RDH2, RID2, ROL5, RPF1, RSY3, TADA, TRM10, TRM11, TRM82, TRM9, VAR3

GO term: RNA modification
The covalent alteration of one or more nucleotides within an RNA molecule to produce an RNA molecule with a sequence that differs from that coded genetically.
Identifier: GO:0009451
Parent terms: is a RNA metabolic process; is a macromolecule modification
Child terms with annotated genes: rRNA modification (47); RNA methylation (61); pseudouridine synthesis (25); tRNA modification (82); base conversion or substitution editing (28); mRNA modification (63); oxidative RNA demethylation (4); snRNA modification (4); mitochondrial RNA modification (54); chloroplast RNA modification (17); RNA acetylation (2)
